Organism: Homo sapiens
Source: ChEA3 tissue library, upper GI
Content: genes co-expressed with the factor in samples of this tissue

Co-expressed genes (300):
AC104651.2, RP1-49C23.1, NF1P3, RP11-1G11.2, NF1P5, RP11-154D3.1, AC002056.3, CIAO2AP1, RP11-1018J11.1, RP11-65E22.2, RP11-452G18.1, RP3-445O10.1, CTC-360J11.4, RPL29P22, RP11-342L8.2, LGALS12, CETN4P, ARL2-SNX15, STRCP1, HMGB3P24, GAPDHP42, AC006946.12, ERVFRD-1, TRIM67, CDKL2,
NGB, RP11-261B23.2, MCHR1, NEFL, VIP, RP11-219A15.1, NKAIN1, CARMIL3, CNR1, RP11-3D23.1, OTUD7A, RBM24, TCEAL2, MYO18B, CITED1, NPY, TLX2, RET, TBX3, RNF112, PPIAP15, SV2C, AC138645.1, TMEFF2, SCN2A,
UBE2QL1, ATF4P3, MARCHF4, SCG2, NPY2R, PRPH, SNAP91, SNX32, DIRAS3, CHD5, GOLGA7B, AC073410.1, ARL4AP2, VGF, DNER, DGKI, AC007560.1, KLHL1, ATP5F1AP3, CLVS2, PCBP3, KIF1A, GNG8, PPBP, CEND1,
NOS1, GAPDHP62, TMEM59L, APC, RADIL, ARL2, SYT4, CHL1, APLP1, SYNGR3, SLC8A1, DPYSL3, TMEM255A, L1CAM, TMEM255B, VAT1L, UPP2, TMSB10P1, BTBD17, RP11-1016B18.1, FBLL1, CHGB, LONRF2, ETV1, TMEM121B,
MAP1B, CNTNAP3P2, ZDHHC8BP, NANOS3, RP11-244H3.4, CCDC144NL, SORCS3, LRRC24, ZNF641, DACT1, SLC6A15, RIT2, ZDHHC2, IQSEC3, CARTPT, KRT8P51, TMEM169, UCHL1, CHODL, FAAHP1, KLHL42, ACTR8, PPARGC1A, PTPRR, MSANTD3-TMEFF1,
DOCK11, KATNAL1, CALY, MAPK8IP1, ENO2, CRMP1, CHST1, CRABP1, MOAP1, PGM2L1, LIX1, TAGLN3, BSN, RPSAP31, CYP3A4, MAPK8IP2, PCDHA1, SLC23A1, ENHO, PPP1R17, GAP43, HCRT, RALGAPA1P1, USP9YP13, ATP5F1BP1,
TMX4, AC017035.2, NAP1L5, SEZ6L2, CTD-2158P22.4, HS6ST3, GAL, SEZ6L, RP11-451M19.2, MAP6, ASB12, KCNA2, ROGDI, TUBB2A, BEX4, TMEM222, CCDC184, PAICSP1, SPATA24, DMRTC1B, TCAF1, BRSK1, BATF3, RGMB, SLC22A16,
NACAD, ELAVL4, AC016700.6, C12orf43, ANKRD27, RP11-578O24.2, KIF5A, ARPP21, TMEM105, RIMBP2, ZNF429, RPIA, PDLIM5, HSPB7, GARIN6, CDH2, CTC-232P5.4, MAPT, KIF26A, RTN1, MCRIP1, TWF2, RP11-851M3.1, FSD1, PIGCP1,
RP11-267J23.4, SYT9, ANK2, SCN3B, TUBB3, PCDHA13, FRG1KP, GNB4, NDRG4, ANKRD45, TMEM47, THUMPD3, TMEM35A, SGIP1, NFASC, KIAA1549, LTK, SMIM29, TMEM74B, NCAM2, SLC24A5, OBSCN-AS1, PCDHGC3, HTR1F, OLFM2,
CRIP3, STK32A, ZNF587P1, APBB1, RP4-725G10.3, LRCH1, MTMR9, PTGER3, CTD-2090I13.3, NSG1, ATP1A3, RPL6P25, LANCL3, CTD-2410N18.5, MPP2, ADCY1, PALM2AKAP2, HDAC5, ABCA3, FRRS1L, ATP6V1G2, ZBTB47, RP13-15M17.1, SULT4A1, AC091633.2,
NEGR1, MBOAT2, HOXD4, APBA1, RBBP5, LIG4, DGKH, TRIM36, GNB1L, ASTN1, ZNF324, MAP2, SMAD4, PRRT4, KCNQ3, ATL1, ERICH6B, HNRNPA3P3, ATP6V1H, PRSS3, SLC46A3, ZEB1, ADRA2C, CCL3P1, RP11-514O12.4,
HECTD4, RP11-386M24.1, TBCB, CR848007.2, SCML2, PTCHD1, ZDHHC22, HDAC4, PCDHA12, CLDN14, PDZRN4, NCAM1, ARHGEF17, RNH1, BEX1, MYO5A, AIFM2, ZNF577, PIK3R1, RPS6KA2, CLPB, KLF7, YIF1B, RP11-113C12.2, GPX3

Transcription factor: MKX (mohawk homeobox)
